# ATP-dependent activity, acting on RNA

Organism: Canis lupus familiaris
Source: Gene Ontology annotations
Aspect: molecular function
Evidence codes: IEA electronic annotation

Catalysis of the reaction: ATP + H2O = ADP + phosphate; this reaction requires the presence of RNA, and it drives another reaction.

Genes annotated directly (3):
- DHX16 (DEAH-box helicase 16): enables, IEA
- DHX38 (DEAH-box helicase 38): enables, IEA
- DHX8 (DEAH-box helicase 8): enables, IEA

Further genes annotated to more specific terms (70):
DDX55, DDX24, SNRNP200, MOV10L1, DDX43, DDX21, DDX31, DHX29, PIF1, A0A8I3RYD2, YTHDC2, DHX33, DDX46, DDX3X, RAD54L2, DHX32, EIF4A3, HELZ, DHX35, FANCM, TDRD9, DHX15, DDX47, DDX52, DDX1,
LOC479071, DHX58, EIF4A2, DHX40, DHX57, DDX41, DDX6, IGHMBP2, A0A8I3PNI8, DDX50, AQR, TDRD12, DDX5, DDX19B, DDX56, UPF1, DDX25, SETX, G3BP1, DDX18, SUPV3L1, DDX27, DDX39B, DDX54, DDX59,
A0A8I3RUZ1, IFIH1, EIF4A1, DHX34, DDX42, DHX36, DDX23, DHX9, MOV10, DDX49, DDX20, DDX17, DDX28, DDX39A, DDX10, A0A8I3Q8G3, DDX51, LOC119868757, MTREX, DHX30

Identifier: GO:0008186
Synonyms: ATPase activity, acting on RNA; ATPase, acting on RNA; RNA-dependent adenosinetriphosphatase activity; RNA-dependent ATPase activity
Parent terms: is a ATP-dependent activity
Child terms with annotated genes: RNA helicase activity (70); DNA/RNA helicase activity (6)
